Panel: Corneal Dystrophy
Organism: Homo sapiens
Source: PanelApp Australia gene panels (green: diagnostic grade; amber: borderline; red: low evidence)
This panel was developed and is maintained by VCGS. The corneal dystrophies are a heterogenous group of bilateral genetically determined non-inflammatory corneal diseases that are restricted to the cornea, causing opacification. The corneal dystrophies can be divided into three groups based on the sole or predominant anatomical location of the abnormalities: (a). the anterior corneal dystrophies affect primarily the corneal epithelium and its basement membrane or Bowman layer and the superficial corneal stroma, (b).the stromal corneal dystrophies affect the corneal stroma, (c). the posterior corneal dystrophies affect the Descemet membrane and the corneal endothelium. This panel has been compared against the Genomics England PanelApp 'Corneal Dystrophy' panel with all discrepancies resolved, and reciprocal feedback provided to Genomics England, 27/07/2020.
Parent terms: is a Ophthalmological disorders

Genes on the panel (33):
- CHRDL1 (chordin like 1): green, (x-linked; Megalocornea OMIM# 309300) PMID:25093588
- CHST6 (carbohydrate sulfotransferase 6): green, (biallelic; Macular corneal dystrophy, MIM# 217800, MONDO:0009020) PMID:11818380 PMID:16207214
- COL17A1 (collagen type XVII alpha 1 chain): green, (monoallelic; Epithelial recurrent erosion dystrophy, MIM# 122400) PMID:27309958 PMID:29708937
- COL8A2 (collagen type VIII alpha 2 chain): green, (monoallelic; Corneal dystrophy, Fuchs endothelial, 1, MIM# 136800; Corneal dystrophy, posterior polymorphous 2, MIM# 609140) PMID:11689488 PMID:15914606
- CYP4V2 (cytochrome P450 family 4 subfamily V member 2): green, (biallelic; Bietti crystalline corneoretinal dystrophy, MIM# 210370) PMID:15042513
- DCN (decorin): green, (monoallelic; Corneal dystrophy, congenital stromal, MIM# 610048) PMID:15671264 PMID:16935612
- FOXE3 (forkhead box E3): red, (biallelic; Anterior segment dysgenesis 2, multiple subtypes, MIM# 610256)
- GRHL2 (grainyhead like transcription factor 2): green, (monoallelic; Corneal dystrophy, posterior polymorphous, 4, MIM# 618031) PMID:29499165
- GSN (gelsolin): green, (both monoallelic and biallelic (but biallelic mutations cause a more severe disease form); Amyloidosis, Finnish type, MIM# 105120)
- KERA (keratocan): green, (biallelic; Cornea plana 2, autosomal recessive, MIM#	217300) PMID:23834557 PMID:11726611
- KRT12 (keratin 12): green, (monoallelic; Meesmann corneal dystrophy 1, MIM# 122100) PMID:9171831 PMID:22174841
- KRT3 (keratin 3): green, (monoallelic; Meesmann corneal dystrophy 2, MIM# 618767) PMID:9171831 PMID:16227835
- LCAT (lecithin-cholesterol acyltransferase): green, (biallelic; Norum disease, MIM#	245900)
- MAF (MAF bZIP transcription factor): red, (monoallelic; Cataract 21, multiple types, MIM# 610202)
- MCOLN1 (mucolipin TRP cation channel 1): green, (monoallelic; Lisch epithelial corneal dystrophy, OMIM# 620763)
- MIR184 (microRNA 184): green, (monoallelic; EDICT syndrome (MIM#614303)) PMID:40852795 PMID:21996275
- NQO1 (NAD(P)H quinone dehydrogenase 1): red, (monoallelic; epithelial recurrent erosion dystrophy MONDO:0007381) PMID:42267673
- OVOL2 (ovo like zinc finger 2): green, (monoallelic; Corneal dystrophy, posterior polymorphous, 1, MIM# 122000) PMID:26749309
- PIKFYVE (phosphoinositide kinase, FYVE-type zinc finger containing): green, (monoallelic; Corneal fleck dystrophy, MIM# 121850) PMID:15902656 PMID:23288988
- PITX2 (paired like homeodomain 2): red, (monoallelic; Anterior segment dysgenesis 4, MIM# 137600)
- PLCB3 (phospholipase C beta 3): red, (biallelic; Spondylometaphyseal dysplasia with corneal dystrophy, MIM#	618961) PMID:29122926
- PRDM5 (PR/SET domain 5): green, (biallelic; Brittle cornea syndrome 2, MIM# 614170) PMID:21664999 PMID:22122778
- PRDX3 (peroxiredoxin 3): green, (monoallelic; Corneal dystrophy, punctiform and polychromatic pre-Descemet MIM#619871) PMID:31782998 PMID:34369396
- SLC4A11 (solute carrier family 4 member 11): green, (both monoallelic and biallelic; Corneal dystrophy, Fuchs endothelial, 4, MIM# 613268; Corneal endothelial dystrophy and perceptive deafness, MIM# 217400)
- SPARCL1 (SPARC like 1): red, (monoallelic; Corneal dystrophy, MONDO:0018102)
- STS (steroid sulfatase): green, (x-linked; Ichthyosis, X-linked, MIM#	308100)
- TACSTD2 (tumor associated calcium signal transducer 2): green, (biallelic; Corneal dystrophy, gelatinous drop-like, MIM# 204870) PMID:10192395 PMID:12107443
- TGFBI (transforming growth factor beta induced): green, (both monoallelic and biallelic (but biallelic mutations cause a more severe disease form); Corneal dystrophy, multiple types, MONDO:0000764) PMID:9054935 PMID:33772078
- TUBA3D (tubulin alpha 3d): amber, (monoallelic; keratoconus MONDO:0015486) PMID:29051577
- UBIAD1 (UbiA prenyltransferase domain containing 1): green, (monoallelic; Corneal dystrophy, Schnyder type, MIM# 121800) PMID:18176953 PMID:23169578
- VSX1 (visual system homeobox 1): amber, (monoallelic; Keratoconus 1, MIM# 148300) PMID:11978762 PMID:35296157
- ZEB1 (zinc finger E-box binding homeobox 1): green, (monoallelic; Corneal dystrophy, Fuchs endothelial, 6, MIM# 613270; Corneal dystrophy, posterior polymorphous, 3, MIM# 609141) PMID:16252232 PMID:20036349
- ZNF469 (zinc finger protein 469): green, (biallelic; Brittle cornea syndrome 1, MIM# 229200) PMID:18452888 PMID:19661234
